# proton motive force dependent protein transmembrane transporter activity

Organism: Escherichia coli K-12
Source: Gene Ontology annotations
Aspect: molecular function
Evidence codes: IBA biological aspect of ancestor; IDA direct assay

Catalysis of the transfer of proteins from one side of a membrane to the other. Transportation is dependent on pH gradient across the membrane.

Genes annotated directly (3):
- tatC (twin arginine protein translocation system - TatC protein): enables, IDA PMID:11350936; IBA
- tatA (twin arginine protein translocation system - TatA protein): enables, IDA PMID:11350936
- tatB (twin arginine protein translocation system - TatB protein): enables, IDA PMID:11350936; IBA

Identifier: GO:0009977
Synonyms: arginine targeting transmembrane transporter activity; delta-pH-dependent protein transporter activity; pH-dependent protein transporter activity; twin-arginine targeting transmembrane transporter activity
Parent terms: is a transmembrane protein transporter activity; is a secondary active transmembrane transporter activity
